Organism: Rattus norvegicus
Source: Alliance of Genome Resources disease annotations
Evidence codes: IEA electronic annotation

Associated genes (3):
- Nat1 (N-acetyltransferase 1): implicated via orthology, IEA based on NAT1 (Hsa), NAT2 (Hsa)
- Nat2 (N-acetyltransferase 2): implicated via orthology, IEA based on NAT1 (Hsa), NAT2 (Hsa)
- Nat3 (N-acetyltransferase 3): implicated via orthology, IEA based on NAT1 (Hsa), NAT2 (Hsa)

Disease: occupational dermatitis
A recurrent contact dermatitis caused by substances found in the work place.
Identifier: DOID:4404
Synonyms: industrial dermatoses; industrial dermatosis; occupational allergic contact dermatitis; occupational eczema
Parent terms: is a contact dermatitis; is a Occupational Diseases
